Organism: Candidozyma auris
Source: Gene Ontology annotations
Aspect: molecular function
Evidence codes: IEA electronic annotation

Genes annotated directly: enables, IEA (7):
B9J08_002577, B9J08_002587, B9J08_004292, CJI97_002121, CJI97_002641, CJI97_004354, CJI97_004921

Further genes annotated to more specific terms (1):
CJI97_001289

GO term: hydrolase activity, acting on carbon-nitrogen (but not peptide) bonds, in linear amidines
Catalysis of the hydrolysis of any non-peptide carbon-nitrogen bond in a linear amidine, a compound of the form R-C(=NH)-NH2.
Identifier: GO:0016813
Parent terms: is a hydrolase activity, acting on carbon-nitrogen (but not peptide) bonds
Child terms with annotated genes: allantoicase activity (1); arginase activity (1)
